Set: PMC3153165__F1
Species: Homo sapiens
Database: Harmonizome dataset PFOCR Pathway Figure Associations 2024
Description: Roles of the NFKB-mediated inflammatory pathway in cellular transformation and in cancer cell survival, proliferation, invasion, angiogenesis, and metastasis (Pathway Figure Optical Character Recognition, )
Study: PMC3153165
Link: https://pfocr.wikipathways.org/figures/PMC3153165__F1.html
Set type: pathway
Association: protein-pathway associations extracted from figures in published literature
Measurement: association by literature curation

Genes (8):
- CCND1 (cyclin D1)
- CXCR4 (C-X-C motif chemokine receptor 4)
- ICAM1 (intercellular adhesion molecule 1)
- MMP9 (matrix metallopeptidase 9)
- MT-CO2 (mitochondrially encoded cytochrome c oxidase II)
- TNF (tumor necrosis factor)
- VCAM1 (vascular cell adhesion molecule 1)
- XIAP (X-linked inhibitor of apoptosis)
